Organism: Danio rerio
Source: Alliance of Genome Resources disease annotations
Evidence codes: IEA electronic annotation

Associated genes (1):
- gjb8 (gap junction protein beta 8): implicated via orthology, IEA based on GJB2 (Hsa)

Disease: Bart-Pumphrey syndrome
A syndrome that is characterized by leukonychia, wart-like skin growths, palmoplantar keratoderma and hearing loss, has material basis in heterozygous mutation in the GJB2 gene on chromosome 13q12.
Identifier: DOID:0050658
Synonyms: BAPS; knuckle pads, leukonychia, and sensorineural deafness; knuckle pads, leukonychia, deafness, and keratosis palmoplantaris
Parent terms: is a autosomal dominant disease; is a sensorineural hearing loss; is a syndrome; is a palmoplantar keratosis; is a Multiple Abnormalities
